Organism: Rattus norvegicus
Source: Gene Ontology annotations
Aspect: biological process
Evidence codes: IBA biological aspect of ancestor; IDA direct assay; IEA electronic annotation; ISO sequence orthology; ISS sequence or structural similarity

Genes annotated directly (11):
- Fign: involved in, IBA
- Fignl1 (fidgetin-like 1): involved in, IBA
- Fignl2 (fidgetin-like 2): involved in, ISS; IBA; IEA; ISO
- Katna1 (katanin catalytic subunit A1): acts upstream of or within, ISO | involved in, IDA PMID:15944385; IEA; IBA
- Katnal1 (katanin catalytic subunit A1 like 1): acts upstream of or within, ISO | involved in, IEA; ISS; IBA; ISO
- Katnal2 (katanin catalytic subunit A1 like 2): involved in, IBA; IEA
- Katnb1 (katanin regulatory subunit B1): involved in, IDA PMID:15944385; IEA
- Lzts2 (leucine zipper tumor suppressor 2): involved in, IEA
- Spast (spastin): acts upstream of or within, ISO | involved in, ISS; IBA; IEA; ISO
- Ttll11 (tubulin tyrosine ligase like 11): acts upstream of or within, ISO
- Ttll6 (tubulin tyrosine ligase like 6): acts upstream of or within, ISO

GO term: microtubule severing
The process in which a microtubule is broken down into smaller segments. Severing enzymes remove dimers from the middle of the filament to create new ends, unlike depolymerizing kinesins that use ATP to uncap microtubules at their ends.
Identifier: GO:0051013
Parent terms: is a microtubule cytoskeleton organization
